Becker
Homo sapiens, Enrichr library DepMap CRISPR GeneDependency CellLines 2023

Set type: genes whose CRISPR knockout reduces the fitness of a cancer cell line
Resource: https://depmap.org/

Genes (357):
LIN9, ATAD5, WDR36, SCARF1, NXT1, MRPS6, ATP11C, RRN3, MRPS35, TMEM53, ATXN10, ZNF69, NSMCE2, REV3L, NCOA6, MRPL23, CDS2, G6PD, RCOR2, KLF16, WAC, RANBP1, MRPS31, COA3, RDM1,
RPRD1B, ACSL4, TADA2A, RMI2, UGT3A2, ASPHD2, TRA2A, MPRIP, RPL21, PCNP, SLC25A26, MED7, PDCD5, HNRNPA2B1, PRKCSH, EDF1, BET1, METTL17, STYX, CIRSR, TUFM, ARHGEF33, PARP11, ITGAV, IMMT,
RPSA, NHLRC3, ARID2, H2AC7, PIGB, XRCC4, INTS10, INTS14, MTIF2, DORIP1, GRN, HESX1, MRPL17, DIP2B, TMX2, DROSHA, LENG1, KDM8, MSL1, SCNM1, AGR3, PUM1, MET, ATP5PF, PLPP1,
PSMG1, PRKRIP1, SPMAP1, CLDND2, ESCO2, EIF5B, EP300, COX6C, CFAP221, TEFM, CPAP, ARID4B, EAF1, ARMC5, RBM12, H3-4, BLTP2, LCE1F, GLRX5, GTPBP8, COPS7A, CEP295, PNISR, CWF19L1, RCOR1,
COX19, KAT2A, NT5C3A, PRADC1, ICE2, LUC7L2, SPAG5, TPRKB, LPGAT1, MRPL24, FOSL1, LAGE3, LRRC37B, MRPL20, CRIPT, SNX6, NOA1, ISYNA1, RPL36A, NPM1, UCN, PARN, IFNA5, MRPS18B, GAB1,
BRK1, MRPL9, MRPS17, CRACDL, NARS2, TM2D1, PCBD2, KMT5B, STXBP3, SLC25A25, MRPL40, BRAT1, SPANXN2, MS4A13, CA5A, PARS2, GIPC2, UBIAD1, CAPRIN1, LLPH, AIFM1, PITRM1, YBEY, FCGR1A, CEACAM6,
MRPL18, RPL22L1, HENMT1, METTL1, DICER1, RPL23A, MIMS1, ZNF124, CD36, HACD3, MRPL1, COXFA4, KHDC4, GPR45, UFM1, FERMT3, TAF6L, ANKRD23, NSMCE4A, FAM50A, FOXK1, SINHCAF, HAP1, RPL7L1, PRKAR2A,
ATP5MJ, RPL35A, PRORP, NCKAP1, DIS3L, LIPT1, NBEAL1, CEP55, ERCC6L, UCHL5, KIFBP, UTP14A, DPH1, COPRS, AURKAIP1, ATP5PO, SUPT3H, KCNA10, CMA1, ZC3H13, PARL, CWC25, TFCP2L1, TSFM, SUMO2,
METTL23, SOX2, NDUFAF3, CCDC12, FOCAD, NDUFB1, GJA3, RCN2, LCE2C, HCCS, MYG1, MDM2, ARHGEF5, CARM1, CEACAM7, TAF1D, APOC2, HEATR9, PDCD6IP, HNRNPH3, AHI1, MRPL44, ELAVL1, BIRC6, C3orf38,
CCDC43, WDR70, FAM91A1, SEPSECS, RTRAF, UFC1, UBFD1, AVEN, LAMB4, RPS2, MGAT4A, SGO2, H1-2, INTS4, QRSL1, GSK3B, HSD17B12, INTS15, AP4S1, UBE2S, CUL2, UPF3B, NDUFS2, SNRNP48, CDC42EP2,
CPD, RFC1, MRPS33, SLC31A1, NSMCE1, RPL13A, RBIS, NKAPD1, HAPSTR1, TACC3, MRPS27, PRRC2A, RRP36, FLII, CTDNEP1, TIMM8A, RPL6, PROCA1, COA5, NUP58, SLIRP, MED10, TXNRD1, KLB, CCL7,
DMC1, LARS2, MTG1, WDR44, TBK1, H4C7, ZNF143, MRPL15, HCFC1R1, EEF1A1, UBA5, DERL2, PTCD1, ZNF284, RPP25L, ZNF714, TMEM242, LMNA, MRPS26, WDR73, CRISP1, BARD1, PIAS1, TGFBR1, PFDN4,
UNC119, C1QBP, GFM1, SCAF1, MRPS9, POLR1G, DCAF6, EMC1, CPAMD8, ODR4, CNOT9, CIMAP3, TGFBRAP1, TEF, PSTK, COX10, SDHAF2, SNRPD3, EEFSEC, EIF3L, RPS10, RAB7A, CASC3, DDX1, MRPL19,
MRPS28, MRPL16, ZNF222, RCC1L, CD2BP2, SUB1, SHOC2, RAB5C, MRPL54, ATP5ME, MRPL30, MRE11, SPRR1B, EPOP, STX12, COX5B, SLC4A7, KRTAP4-9, STAM2, ZBED11, THAP5, LSM12, RPL15, GOLT1B, ALG6,
MRPS25, SKIC2, C17orf78, MRPL11, EIF1AY, RAC3, AARS2
